# pyrimidine-containing compound biosynthetic process

Organism: Danio rerio
Source: Gene Ontology annotations
Aspect: biological process
Evidence codes: IEA electronic annotation

The chemical reactions and pathways resulting in the formation of a pyrimidine-containing compound, i.e. any compound that contains pyrimidine or a formal derivative thereof.

Genes annotated directly (1):
- cad (carbamoyl-phosphate synthetase 2, aspartate transcarbamylase, and dihydroorotase): involved in, IEA

Further genes annotated to more specific terms (26):
- cmpk1 (cytidine/uridine monophosphate kinase 1)
- upp1 (uridine phosphorylase 1)
- uckl1a (uridine-cytidine kinase 1-like 1a)
- cps1 (carbamoyl-phosphate synthase 1, mitochondrial)
- uck1 (uridine-cytidine kinase 1)
- dtymk (deoxythymidylate kinase (thymidylate kinase))
- dpyda (dihydropyrimidine dehydrogenase a)
- ak9 (adenylate kinase 9)
- cdadc1 (cytidine and dCMP deaminase domain containing 1)
- ctps1b (CTP synthase 1b)
- nme2b.1 (NME/NM23 nucleoside diphosphate kinase 2b, tandem duplicate 1)
- nme9 (NME/NM23 family member 9)
- uck2a (uridine-cytidine kinase 2a)
- cmpk2 (cytidine/uridine monophosphate kinase 2)
- umps (uridine monophosphate synthetase)
- nme4 (NME/NM23 nucleoside diphosphate kinase 4)
- nme7 (NME/NM23 family member 7)
- nme3 (NME/NM23 nucleoside diphosphate kinase 3)
- uckl1b (uridine-cytidine kinase 1-like 1b)
- nme5 (NME/NM23 family member 5)
- uck2b (uridine-cytidine kinase 2b)
- nme2a (NME/NM23 nucleoside diphosphate kinase 2a)
- si:ch211-243j20.2 (si:ch211-243j20.2)
- ctps1a (CTP synthase 1a)
- nme6 (NME/NM23 nucleoside diphosphate kinase 6)
- cdaa (cytidine deaminase a)

Identifier: GO:0072528
Synonyms: pyrimidine and derivative biosynthetic process; pyrimidine-containing compound anabolism; pyrimidine-containing compound biosynthesis; pyrimidine-containing compound formation; pyrimidine-containing compound synthesis
Parent terms: is a biosynthetic process; is a pyrimidine-containing compound metabolic process
Child terms with annotated genes: pyrimidine nucleotide biosynthetic process (24); pyrimidine-containing compound salvage (8); pyrimidine nucleobase biosynthetic process (6); pyrimidine nucleoside biosynthetic process (1)
